# glycerophosphoinositol glycerophosphodiesterase activity

Organism: Escherichia coli K-12
Source: Gene Ontology annotations
Aspect: molecular function
Evidence codes: IBA biological aspect of ancestor; IDA direct assay

Catalysis of the reaction: 1-(sn-glycero-3-phospho)-1D-myo-inositol + H2O = sn-glycerol 3-phosphate + myo-inositol + H+.

Genes annotated directly (1):
- ugpQ (glycerophosphodiester phosphodiesterase UgpQ): enables, IDA PMID:18083802; IBA

Identifier: GO:0047395
Parent terms: is a phosphoric diester hydrolase activity
